TMEM50A
Homo sapiens, miEAA, miRTarBase mature

microRNAs (54):
hsa-miR-1304-5p hsa-miR-4525 hsa-miR-15b-3p hsa-miR-629-3p hsa-miR-6885-5p hsa-miR-6778-5p hsa-miR-4784 hsa-miR-1224-5p hsa-miR-149-5p hsa-miR-328-5p hsa-miR-6756-5p hsa-miR-6759-5p hsa-miR-4322 hsa-miR-4654 hsa-miR-5010-5p hsa-miR-6838-3p hsa-miR-4540 hsa-miR-92a-2-5p hsa-miR-5007-5p hsa-miR-924 hsa-miR-6887-5p hsa-miR-6766-5p hsa-miR-5192 hsa-miR-7977 hsa-miR-6844
hsa-miR-4689 hsa-miR-150-5p hsa-miR-6890-3p hsa-miR-3915 hsa-miR-26b-5p hsa-miR-4265 hsa-miR-4648 hsa-miR-6796-5p hsa-miR-3934-3p hsa-miR-3150b-3p hsa-miR-4713-5p hsa-miR-4296 hsa-miR-135b-3p hsa-miR-484 hsa-miR-374c-3p hsa-miR-4472 hsa-miR-6795-5p hsa-miR-532-3p hsa-miR-7109-5p hsa-miR-6716-5p hsa-miR-4447 hsa-miR-627-3p hsa-miR-6858-5p hsa-miR-3140-3p hsa-miR-6867-3p
hsa-miR-1233-5p hsa-miR-2116-3p hsa-miR-4769-5p hsa-miR-215-3p
